NAD+ kinase activity (GO:0003951)
Homo sapiens, miEAA, GO Annotations indirect mature

microRNAs (3):
hsa-miR-425-5p hsa-miR-484 hsa-miR-92a-3p
